# Electron transport from NADPH to Ferredoxin

Organism: Rattus norvegicus
Source: Reactome, Enrichment Map gene sets
Note: members projected from human orthologs

Genes (3):
- Fdx1 (ferredoxin 1)
- Fdx2 (ferredoxin 2)
- Fdxr (ferredoxin reductase)

Identifier: R-RNO-2395516.1
